Gene list: nervous system
Species: Homo sapiens
Database: Harmonizome dataset TISSUES Text-mining Tissue Protein Expression Evidence Scores
Description: The nervous system is essentially a biological information highway, and is responsible for controlling all the biological processes and movement in the body, and can also receive information and interpret it via electrical signals which are used in this nervous system. It consists of the Central Nervous System (CNS), essentially the processing area and the Peripheral Nervous System which detects and sends electrical impulses that are used in the nervous system. (BRENDA Tissue and Enzyme Source Ontology, BTO_0001484)
Set type: tissue
Association: protein-tissue associations from automated text-mining of biomedical literature
Measurement: association by text-mining

Genes (1649):
POMC, TAC1, TH, BDNF, NGF, NPS, FOS, ACHE, GNRH1, NPY, CRH, CHAT, TRH, SST, PRL, CALCA, INS, GFAP, MBP, HTR1A, BCHE, PDYN, MAPT, PVALB, SYP,
CALB1, SOD2, PRNP, CCK, GDNF, CASP3, LEP, VIP, TRPV1, CNR1, DRD2, CALM1, CALM2, CALM3, OPRM1, GAD2, GHRH, CHRNA4, NTS, GAL, GRIN2B, AVP, CREB1, ENO2, APOE,
IGF1, APP, GRIA1, NES, MAP2, HCRT, SLC6A4, NTF3, DBH, DNAH8, IL1B, RBFOX3, CALB2, AKT1, ALB, MAOB, TNF, GRM5, ADCY2, NGFR, GHRL, MAOA, GRIN2A, PENK, GABBR1,
CDK5, GRM1, DCX, JUN, AQP4, NPPA, TACR1, FGF2, PSEN1, TPH1, SLC1A2, MAG, ADCYAP1, SYN1, CNTF, S100B, KNG1, HTT, NR3C1, CAT, GAD1, GAP43, HTR3A, COMT, NF1,
SHH, SMUG1, NOTCH1, MGAM, ESR1, DECR1, IL6, GLUL, BAX, BACE1, REN, MOG, GPX1, RELN, GPX4, MARCHF7, DDC, GPX5, GRP, PNOC, AGRP, NTF4, ACE, TP53, CORT,
GCG, AIF1, CA4, NF2, SLC18A2, SMN2, PMP22, SLC1A3, HSPA4, GRM2, CRHR1, DNTT, CD4, SLC18A3, TRPA1, SLC17A7, SLC17A6, LEPR, NRG1, MME, SCN8A, MECP2, PTGS2, SMN1, PNMT,
MAP4, NEFH, CAMK2G, OLIG2, MPZ, GAST, MMP9, FGF1, ABAT, NDUFB11, ADORA1, NCAM1, GRIA2, GLB1, GRIA4, PLAT, NPR1, PPY, TTR, MTOR, SLC6A2, GUCY2C, ASCL1, PYY, MC4R,
CARTPT, PAX6, FN1, AANAT, MAP1B, SRC, PSENEN, TARDBP, FAAH, TSPO, NOS3, RTN4, PLP1, SEMA3A, TF, TAP1, ABCB1, MNX1, CNP, GH1, TGFB1, STAT3, SLC6A1, NEFM, GPHN,
GALC, NPPB, LRRK2, SCN3A, P2RX3, HTR2C, BCS1L, GSK3B, ALPP, AR, GRIK1, ALPL, EDA, PER2, TUBA1A, EIF4G2, MAPK8, TSHB, CCKBR, ALPG, NR3C2, CCKAR, HK1, SYT1, PLA2G1B,
FOSB, EGFR, GNRHR, FMR1, GDF5, ATXN3, OTX2, AKR1B1, RICTOR, HMOX1, NTN1, ESR2, MEN1, GHSR, CCL2, FTL, PTEN, FTH1, RET, OPRL1, DRD3, GSR, KCNA1, OXT, DAG1,
SDF4, NGB, FUS, EIF2AK3, GLS2, DNM2, NEUROD1, IFNB1, ADA, UCN, PORCN, CHGA, NPPC, VIM, P2RX7, RTN4R, NRTN, B3GAT1, P2RX2, PARP1, SOX10, ACTG1, GJA1, NSF, CSN1S1,
L1CAM, PNPLA6, GSTA4, TRPM8, GSTA2, HRH3, PAFAH1B1, SCN10A, EGR1, GSTA1, GSTA3, ACTB, TRPC7, RHO, PCNA, CA1, EDN1, TNC, CDH2, ICAM1, BCL2L1, FYN, GRM4, RAC1, GLS,
RAC3, OXTR, GJD2, FGF8, DLG4, VEGFA, TJP1, INSR, SLC32A1, TPH2, HOMER1, PTGDS, MMP2, CST7, ASIC1, CD68, KISS1R, ISL1, DES, IDH1, KCNC1, ANK1, PTPA, LGALS4, DRD4,
SLC2A1, DMD, CRP, DAD1, MAPK3, GAPDH, SOX2, CDC42, GRIN2C, OPN4, HCN1, PPP1R1B, HDC, NRCAM, NRGN, C9orf72, DPYSL2, SCG2, PRKN, KCNA2, ADORA2A, KCNQ2, EPHB3, NT5E, OCLN,
CLOCK, ASMT, RAB3A, GRM7, CNTN2, PTPRZ1, GNA11, RNASEH2A, CLDN5, GNA15, CP, TSC2, HRH1, PSEN2, HDAC9, GJB1, FGFR1, LHB, FABP3, MARCKS, PTH, LHX3, PPP1R12A, PROP1, SNCA,
GYPE, ACP3, NOS1, GRN, REST, CAST, YWHAQ, PPARG, CBS, KCNMA1, DISC1, LAP3, GRIN2D, PTN, HNMT, NCAN, CASP9, TACR3, HIF1A, LDLR, CTSB, PHF1, F2, NOTCH3, PREP,
GOT2, IL1A, MAPK14, TACR2, INA, H3-3B, H3-3A, COL6A1, NOTCH4, MEA1, EPHA4, NEFL, IDE, SLC6A3, ERBB4, TLR4, THY1, RPIA, CXCL10, ADM, AIFM1, ARC, IGKV1-17, CARD17P, ITGAM,
POU4F1, ODC1, CRHR2, CACNA1A, TNR, SIRT1, CTSD, OMG, PTCH1, CPE, SNAP23, GCH1, ERBB2, TFRC, DBN1, AGT, H3-7, AMPH, KISS1, ARSA, EN1, ELAVL3, NFASC, P2RX4, NPFF,
CXCL12, PTK7, KCNJ10, PITX3, NEUROG2, LAMA2, SCN1A, CASP8, CD44, STX1A, GHRHR, NOL3, EDN3, CA2, HCN2, VAPA, GRIA3, PTPN11, TRPC3, CRYAB, SSTR2, TRIM37, SRR, MC3R, NEUROG1,
DLL1, FST, CNOT2, MUSK, APBB1, CGA, PICK1, NOS2, ITGA2, GALR2, MTR, CNTNAP1, STMN2, HEXA, PON1, ALDH5A1, GALR1, IAPP, ATF3, FOXG1, PGR, BMP4, FOXP2, LGI1, HRAS,
GAN, CD34, PTPRD, CST3, CRY1, TRPV4, SLC17A8, GOT1, HESX1, PER1, CAMK2A, PRLH, DBI, PLG, TECTA, VGF, NKX2-2, SOD1, JAK2, VAMP2, IL2, CD79A, DAO, DCTN1, GJB6,
ST8SIA2, KCNA4, BCL2, FABP7, NRP1, EN2, PDE4A, F3, SNCB, EDNRA, NLGN1, FKTN, ITPR1, MCHR1, HCRTR1, BSN, DRD1, ANK3, CCND1, POU1F1, OLIG1, WNT1, PROM1, IL10, CCR5,
MYO5A, NOG, SOCS3, PDE5A, SUCLG2, GNAS, CX3CR1, PAX2, ABCG2, PYGM, CA13, AGER, ARTN, TIMELESS, SULT2A1, NUMB, ATXN1, TNFRSF1A, MMD, PTPN12, NMU, SIX3, CASK, ADRA2A, CAMK2B,
SLC1A1, BCL2L11, HSPA8, NAIP, NKX2-1, BCAN, ASPA, GBX2, CHGB, PYGL, MPO, GLI1, EMX2, UBE3A, DIO2, ADRB2, CACNA1B, SLC1A6, PYGB, SCN2A, P2RX1, IDH2, TBR1, MYCN, RGS4,
GRIN1, PAM, STXBP1, KARS1, RB1, DLG1, KCNK9, HSP90AA1, BECN1, RYR1, CCL3, CCR2, CAMK4, SSTR1, EHMT1, MLN, TAT, KCNQ3, EMX1, NPC1, MGP, CDKN2A, VCP, IRF6, SLC8A1,
FGFR2, RCVRN, EGR2, CLN3, SHBG, DLG3, NRXN1, SCG5, NFE2L2, TRPC6, HES5, VLDLR, PANK2, IGF2, OPRK1, PPP1R9B, SYN3, DYRK1A, PTTG1, DSCAM, MGLL, FBXO17, GNRH2, EDNRB, PHOX2A,
UBB, ADAM10, IL1RN, ASIC2, CS, CREM, PANX1, TNFRSF1B, SNAP25, PCDH11X, IGFBP3, PROS1, VIPR1, GHR, SARS1, DNMT3B, G6PD, DTNBP1, CSTB, HOXB1, EFNA5, HLA-B, GNAQ, SERPINE2, TYRO3,
TYR, SPAST, KCNN3, PITX1, NMB, PPT1, ELANE, SMARCB1, CAV1, CAMP, VSX2, RPA3, P2RY2, CNTFR, NTRK2, EZR, NR4A2, SHANK3, FASLG, LINGO1, ELP1, SEMA3F, SSTR5, UBC, HMGB1,
NLE1, SPG11, SOX3, MDK, MGMT, HBA2, NFKBIA, TMTC1, VCAM1, TRHR, RPS27A, FSHB, ABCC8, LMX1B, ROBO2, ALS2, SORT1, PKM, PARK7, ANXA5, SNAP91, MT3, CDK4, SV2A, SORL1,
ZIC2, CTSS, GRM8, ADCY8, GCDH, AFP, CRLF1, OTX1, MDH1, SYN2, PTPN3, PDE10A, ASPM, TXN, HMOX2, CRY2, DPYSL5, SLC17A5, LHX4, APLP1, SP6, ADRB1, KLF10, PLA2G6, CLU,
SYT2, NTSR1, ATP7A, THRB, CSPG5, ATXN7, F8, LAMB2, UCP1, POU4F2, GBA1, IFNA1, CCL5, GALP, TRPV2, ATP11A, LMX1A, FLNA, PTGS1, FXN, SCN4A, TIMP1, PAH, HRH2, PRX,
STAT1, PFKM, IFT122, NR5A1, SERPINA6, TSC1, UCP2, HAND2, LRP8, SLC16A2, ASRGL1, MCPH1, ERVW-1, UTS2, EPOR, IARS1, B2M, ROBO1, ZHX2, PCDH11Y, APLP2, DNAJC5, PRLR, SAG, ATXN2,
FEV, MDH2, ENO1, ATM, GRB2, GLP1R, EPHB2, SIRT2, VWF, GPR162, PLEK, SOX1, KCNJ11, ROBO3, ITPR3, UCN3, HSD11B2, ADRA1D, AIP, TLR2, ACO2, RPS6KB1, APOD, SRPX2, CREBBP,
AADAT, ADNP, UCN2, PAX3, MB, DNM1, NTRK1, IGF1R, FLT1, ERBB3, UNC13A, PDGFRA, FSHR, NDN, HTR2A, MECOM, OGDH, DNM1L, RBM10, ASIC3, EPO, HBA1, TXNRD2, EFNA2, GLI3,
CHRM2, KCNJ12, CA3, RLN3, NEO1, MLX, DDIT3, SNCAIP, GSN, FSCN1, PC, MFN2, PRKAR1A, CRX, GRM3, GALR3, TPM1, CNTNAP2, GRIK4, IKBKG, APAF1, TDO2, DCC, PROK2, ADAR,
LYZ, SNCG, THOP1, GRIP1, MTHFR, NMT1, PINK1, WNT3A, NPTX2, PNMA2, MBTPS1, HCN4, SAR1A, SACS, LGALS1, EIF2S1, GUSB, PKLR, MRAP, FOLH1, IMPA1, KCNJ3, ARF3, MYLK, DLX1,
FURIN, SLC8A2, SEPTIN5, ELAVL2, PDGFB, PTS, ADCY1, CTSC, EFNB1, ADRA2C, GAL3ST1, CYP2D6, RAP2B, CXCL1, TGFB2, EFNB3, COX5A, IDO1, PSAP, GPER1, SPG7, RDX, RAB1B, CLIP1, SYNJ1,
SLC1A5, TRPC1, GJB2, ATP13A2, RHEB, CSN3, GRIN3A, SCN9A, SLC16A7, LHX2, ICAM5, CX3CL1, CXCR4, ELAVL4, JAG2, AVPR1B, CTBS, PPARA, PSPN, NRP2, MFGE8, DPYSL3, ADK, TG, NCSTN,
CYP2D7, BEAN1, PRIMA1, UNC13B, AGTR1, MTMR2, SH3GL2, NFIX, NMUR2, ATF4, MSN, QKI, CNTN5, MET, POLG, RGS7, POU3F2, FUT4, KCNA6, NLGN2, KCNJ2, KCNC4, POMGNT1, NLGN3, BMP2,
VCAN, SIM1, SSTR3, AP2M1, NR0B1, PLAU, ATOH1, CDKN1B, CBLN1, KMO, SYT4, XIAP, EGR3, CSF2, TRPC5, PTGES, FAT1, JMJD6, MMP3, GDAP1, CDKL5, NPY5R, HSPA1A, GAMT, HMGCR,
NPAS4, RAPSN, ANOS1, HSD3B1, TRPC4, KIF1A, VAMP1, TES, CALR, AVPR2, DNMT1, F2RL1, ALK, SLC7A11, PGF, ATP2B2, PHGDH, UTRN, CACNA1H, ADAMTS2, BMP7, CRMP1, GRID2, HPCA, LSAMP,
RARS1, SMPD1, MCM8, GUK1, CTSA, SMO, TAC3, CYP46A1, CKB, TRNAU1AP, MYEF2, SLC5A7, XPNPEP1, MMUT, POU3F4, CHRM1, PPIG, NFKBIZ, NPY2R, SSTR4, SOCS2, ENPEP, LIMK1, MRPS7, CSH2,
TRPV3, FKBP1A, NEUROD2, ABCA1, POMT1, DNAJB1, MIF, NCS1, HDAC2, PER3, CYP2B6, HTR1B, PIK3C2A, NPR3, SDC2, KCNK4, SLC6A8, UBE2K, RASGRF1, SRY, QDPR, LMNB1, CHRNA7, ZIC1, ADCY3,
AQP1, MAPK9, SMPD2, CXCR3, CA14, GLUD1, ANPEP, GLUD2, CCM2, PDXK, SLC11A2, CHRFAM7A, ARRB1, DYNC1H1, MC1R, PLA2G4A, HTR5A, GDA, NUCB2, DICER1, EFNB2, TLR3, NFIC, APLNR, FOXD3,
AMY1C, AMY1B, RIMS1, CLN6, AMY1A, GABRA1, SPTAN1, KRIT1, HDAC1, TPP1, RXFP3, HTN3, HTR1F, SCGN, CNTN6, MTDH, AGAP2, DLD, EPHB1, DPP6, SERPINE1, ARRB2, CAMKK2, EPB41, CDK2,
CDKN1A, STAR, EPHA7, CLN5, LIFR, KCNC2, NDEL1, CKMT1B, AP1M2, SLC30A3, KCNJ9, ADCY5, THRA, HSF1, PCSK2, ITM2B, IL1R1, EPHA5, NPSR1, SERPINB1, KCNK2, HOMER2, BACE2, CELSR3, MAP1A,
IRS1, PITX2, GCK, SATB2, ADAM17, NAGLU, NRN1, IL4, KIF5A, SQSTM1, HSPA5, OPA1, ANK2, CCNA2, KCNK18, RORA, CPA6, ALAD, BBS2, SNED1, MAPK1, CHMP2B, ALOX5, AHR, SEBOX,
ALLC, SGSH, SPP1, LOX, SDHD, DLX5, MAP3K11, TKT, ATP7B, ACD, NCOA1, HOXA2, MYD88, MYOD1, TRPM1, GSX2, PPIF, PEBP1, RPH3A, CPB1, OGT, HLA-C, TNNT2, DTNA, APEH,
CD59, CSH1, LHX6, GCLC, CASP6, LPP, SURF1, WDFY2, PLXNA1, CPLX2, STX8, INHA, PLXNA4, TNS1, APH1A, RGS2, ADRA1B, COA8, TFAM, KCNA5, CASR, CYP19A1, PGRMC1, DHCR24, SERPINC1,
GRM6, ARHGEF12, DBX1, CADM1, BAG1, ID2, ITGA4, CXCL8, LBR, KCNQ5, XBP1, FIG4, GNAT3, MDM2, KCNJ5, FGD1, NPAS2, LGALS3, SP8, AVPR1A, PDE1A, EPHA3, FGFR3, TXNDC9, CAV2,
TWNK, CDH1, STAU1, ST8SIA4, RCOR1, CFH, SLC25A27, CHRD, HEXB, LRP5, HPRT1, HAP1, NMS, DIO3, FEZF2, CDH4, ATP4A, IGFBP1, PFN2, SHANK1, PLCG1, PCLAF, DPP4, METTL13, ABCD1,
THRSP, FKBP5, ZNF804A, ADCY9, GNB5, ENTPD5, CACNA1G, ADCY7, CFD, CABIN1, KDR, YWHAE, NPW, NECTIN1, ADRA1A, PPP4C, CLN8, ARG2, KLK6, NANOG, GABRG2, LARS1, ATP12A, RYR3, PLCB1,
CPLX1, F2R, TIMP2, SPTB, MAP6, CTNND2, CR1, CAPN2, CHRM3, P2RY6, PCSK1, CRHBP, B4GALNT1, TNFSF10, CA12, SPTA1, NPEPPS, GFRA1, TAMALIN, SDC3, CDK5R1, GABRA2, NPBWR1, GIP, EEF2,
SLC12A6, PTH2, CANX, DNAH9, CD40, PACSIN1, SP1, HTRA2, EPM2A, CTF1, MMP12, KCNJ8, ADGRG1, FOXO1, EIF2B5, LDB1, LRPAP1, MRI1, SERPINA4, ABCC1, HOXA1, SLC1A7, NPC2, CLDN1, LTF,
PSMC6, ADO, NTRK3, MRGPRD, CDC5L, KCNJ4, CHRNA5, GLI2, F7, LATS1, PTF1A, ADCY6, F9, HNF4A, TFAP2A, KCNAB1, NMNAT1, PGK1, RACK1, DHX9, SELENOS, ANGPT1, NPAT, RBPJ, NPTXR,
HTR4, ACKR5, ELAVL1, KCNK10, NOCT, ATOH7, CLDN11, KCNAB2, SV2B, CXCL9, ACAN, RAC2, RGS7BP, SOX11, CASP2, CSAD, MYRF, FKRP, IGHMBP2, GJC2, IGFBP2, MAP3K12, H4C3, H4C2, H4C1,
H4C6, H4C5, H4C4, H4C12, H4C11, H4C9, H4C8, H4C15, H4C14, JAG1, POMT2, MC5R, H4C13, TAAR1, TXNL4B, H4C16, TGFB3, PROKR2, PPP2CA, CPEB1, PSD, AHSG, GPR17, GRK2, GRPR,
HSPA9, ARNT2, MPIG6B, SCN1B, PVR, GABARAP, ADCY4, MC2R, CACNA1C, HSPB1, NAV1, VDAC1, KIAA0319, RBFOX1, ATRX, FLOT1, DSE, LARGE1, CRYGD, BIRC5, PDE4B, THTPA, RAMP1, ARF6, PFN1,
SHC3, UNC5A, BOC, TBX1, LYPLA1, SCARB1, TPPP, CLDN7, MLC1, PTGER4, UNC5C, UNC5B, SDHB, ADCY10, NEUROD6, RLBP1, ENTPD2, HTRA1, TSKU, HSPD1, PICALM, FKBP4, ATG5, SKAP2, SOX9,
CABP1, AKR1A1, PIDD1, NR2E1, CHD7, TNFRSF19, HCN3, ATG7, CALCRL, HSF4, OGG1, GPR55, FA2H, NHLRC1, VCL, PPP3CA, HSPB8, ACKR1, KRAS, GABRB3, IDUA, KAT5, CYP2E1, MYT1L, MYBPC1,
XRCC6, DRD5, APOA1, UBE2S, SRF, KLK1, ADRA2B, HLA-DOB, NRL, MCF2, DNAH14, DNAH12, FOXP3, RPS6, VSNL1, SEMA4D, SCARB2, SNAPIN, CTSL, NNAT, AP2B1, MEF2C, IGLL5, NAPA, EPS15,
HCRTR2, REL, PTPRC, MFN1, LPA, KIF5B, GRIK2, PDE4D, MAP3K13, SLC24A1, MSX1, ANXA2, PTMS, TRHDE, CCL4, CDNF, DARS1, DARS2, ARX, ARHGEF9, SEMA6C, CCR1, CD36, MIB1, SELE,
IRS2, ENPP2, BIN1, JUND, RPS19, PDSS1, LMNA, NME2, GABRA5, MYOG, RASA1, FZD1, HOXB2, NKX6-2, HSD11B1, ANXA1, PTER, PLCB4, SMAD2, CKM, NEDD4, SERPINB6, CDH8, PPFIA3, KIF21A,
SPTBN4, CLEC2B, NAA50, TERT, CLEC10A, SHANK2, OPHN1, HNRNPC, PRRC2A, CXCR2, BSCL2, PLA2G2A, APPL1, POU3F3, CNTN4, TTL, ATF6, IRF1, CYGB, HNRNPA1, LTA, SLC6A7, CDK5RAP2, CHKA, MARK2,
CD200, HNRNPA2B1, UBA52, FGF17, LHX1, TRPM5, SIRT3, CCND2, NUMBL, LHX5, AGAP3, SCRT1, RORB, PPP1CA, COLQ, TLX3, RIPK4, AGA, BANF1, OPTN, IL18, FTO, PPFIA1, WDR20, PXN,
GJC1, DIABLO, HAND1, FRY, ACE2, SPTBN2, PTBP1, PCLO, ARHGDIA, KYAT1, SGK1, HPX, PMCH, SETX, SLC2A2, LCK, PDGFRB, PPP3CC, SLC22A3, CDKN1C, CDH7, PROX1, ATL1, CLEC3A
